Organism: Rattus norvegicus
Source: Gene Ontology annotations
Aspect: biological process
Evidence codes: ISO sequence orthology; ISS sequence or structural similarity

Genes annotated directly (2):
- Atp6ap2 (ATPase H+ transporting accessory protein 2): involved in, ISS; ISO
- Cx3cr1 (C-X3-C motif chemokine receptor 1): involved in, ISO

Further genes annotated to more specific terms (7):
Cacna1a, Rere, Grin1, Cend1, Arcn1, Cdk5r1, Cdk5r2

GO term: central nervous system maturation
A developmental process, independent of morphogenetic (shape) change, that is required for the central nervous system to attain its fully functional state. The central nervous system is the core nervous system that serves an integrating and coordinating function. In vertebrates it consists of the brain and spinal cord. In those invertebrates with a central nervous system it typically consists of a brain, cerebral ganglia and a nerve cord.
Identifier: GO:0021626
Parent terms: is a anatomical structure maturation; part of central nervous system development
Child terms with annotated genes: hindbrain maturation (7)
